# COPII vesicle coat

Organism: Rattus norvegicus
Source: Gene Ontology annotations
Aspect: cellular component
Evidence codes: IBA biological aspect of ancestor; IEA electronic annotation; ISO sequence orthology; ISS sequence or structural similarity

One of two multimeric complexes that forms a membrane vesicle coat. COPII is best characterized in S. cerevisiae, where the subunits are called Sar1p, Sec13p, Sec31p, Sec23p, and Sec24p. Vesicles with COPII coats are found associated with endoplasmic reticulum (ER) membranes at steady state.

Genes annotated directly (14):
- Cideb (cell death-inducing DFFA-like effector b): is active in, ISO | part of, ISO
- Klhl12 (kelch-like family member 12): part of, ISS; ISO
- Pdcd6 (programmed cell death 6): part of, ISS; IEA; ISO
- Pef1 (penta-EF hand domain containing 1): part of, ISS; ISO
- Sar1a (secretion associated, Ras related GTPase 1A): is active in, ISO | part of, IEA; ISO
- Sar1b (secretion associated, Ras related GTPase 1B): is active in, ISS; IEA; ISO | part of, IBA
- Sec13 (SEC13, nuclear pore and COPII component): part of, IBA; ISO
- Sec23a (SEC23 A, COPII component): part of, IEA; IBA; ISO
- Sec23b (SEC23 B, COPII component): part of, IEA
- Sec24a (SEC24 homolog A, COPII component): part of, IEA; IBA; ISO
- Sec24b (SEC24 homolog B, COPII component): part of, IEA; ISO
- Sec24c (SEC24 homolog C, COPII component): part of, IEA; IBA; ISO
- Sec24d (SEC24 homolog D, COPII component): part of, IEA; ISO
- Sec31a (SEC31 homolog A, COPII component): part of, ISS; IBA; ISO

Identifier: GO:0030127
Parent terms: is a vesicle coat; part of ER to Golgi transport vesicle membrane
